# decreased protein localization to mitotic spindle midzone during anaphase

Organism: Schizosaccharomyces pombe
Source: PomBase single-locus phenotype annotations

A cell phenotype observed in the vegetative growth phase of the life cycle in which the localization of a protein to the mitotic spindle midzone is decreased during anaphase. The mitotic spindle midzone is the area in the center of the mitotic spindle where the spindle microtubules from opposite poles overlap.

Genes whose perturbation gives this phenotype (2):
- bir1 (survivin Bir1): cut17-275 (amino_acid_mutation, Not assayed or wild type, microscopy) PMID:11554922
- klp9 (kinesin-6 family microtubule motor protein Klp9): klp9-S596D,S598D,S605D,S611D (amino_acid_mutation, Not assayed or wild type, microscopy) PMID:28178520

Identifier: FYPO:0004831
Synonyms: decreased protein localisation to mitotic spindle midzone during anaphase; decreased protein localization to spindle midzone during anaphase during vegetative growth; decreased protein localization to spindle midzone during mitotic anaphase; reduced protein localization to mitotic spindle midzone during anaphase
Parent terms: is a decreased protein localization to mitotic spindle midzone
